Transcription factor: ZNF675 (zinc finger protein 675)
Species: Homo sapiens
Database: ChEA3 tissue library, lung
Content: genes co-expressed with the factor in samples of this tissue

Co-expressed genes (300):
HELB, AC008132.13, ZNF519, MTRFR, TBC1D32, KLHL33, ZNF493, CCDC90B, ZNF480, ZNF562, PUS7L, FAM221A, ZNF793, CYB5R5, KCNB1, ASB3, CFAP92, MAB21L3, XKR9, KIAA1328, NANOG, FAM228B, ACOT11, CCDC122, PGM5P2,
PARP15, TMEM212, EYS, ABHD12B, ZNF471, CRYBB2P1, FSIP2, MYLK3, POTEC, PCDHA4, ZSCAN30, SLC35E3, RPS6KA5, RDH16, CYB5R4, NFX1, MIPOL1, RP11-308D16.2, HTN1, ALG11, C12orf60, SULT1B1, NOPCHAP1, CYP46A1, KPNA5,
TCAF2, ADAMTSL3, GADL1, ACSM2A, OPHN1, ZC3H11D, INTU, CCDC30, RP11-153M7.3, CCDC125, RP11-307A17.2, UNC80, ATP9B, TMEM182, L2HGDH, SPINK9, IGFL4, TBC1D8B, DYNAP, CLN5, CCDC169, C4BPB, ERVW-1, EFCAB3, AL023806.1,
AP002962.1, MPV17L, CFAP69, ZNF445, WDPCP, SPTLC3, SRD5A1, GSG1, ZNF788P, ZNF506, RP11-536C10.3, ZNF670-ZNF695, FAM241A, FAM47E, LCLAT1, ODF2L, ORC4, PACRGL, FRK, MCF2L2, NXNL2, LDHAL6CP, CYSLTR1, MED9, RASEF,
RP11-9J18.1, RP11-10O17.1, TCTN1, APOL4, ZNF766, AC008072.1, BLOC1S6, GK5, ZNF37BP, CCDC144A, MGAT4C, DPY19L2P2, INO80C, FBXO15, RP11-74M13.4, RGMA, WTIP, SLCO1A2, C4orf36, SHPRH, RP1-76C18.1, PKD1L2, PGBD2, GLIPR1L2, REXO1L1P,
EPPIN, LRRTM4, SHC4, ASTN2, SLC22A25, PDE6A, METTL8, OPRM1, TMEM45A, DDHD1, RP11-47I22.4, RP1L1, B4GALNT2, KIR3DX1, HERC2P8, HERC2P5, CECR7, FGF13, RP5-1000K24.2, UTS2B, TECRL, ATP10B, NIBAN3, ADAM32, ANKLE1,
NEDD4, CFAP54, HTRA4, METTL21A, RPAP2, AC073333.1, OR4A14P, PPIP5K2, CYP3A5, CHP2, ANKRD20A3P, SERPINA10, TPH2, PATE4, STK3, FAM153B, TEX9, SCART1, HTN3, STK33, ZNF429, ZNF124, LINC02898, RP11-402K9.1, FTO,
RP5-1063M23.3, MYORG, UGT8, C2CD3, ZKSCAN3, RP11-526A4.1, GNRHR2, ZNF585A, SPATA6L, HLA-L, CEP43, MTO1, GYG2P1, REDIC1, EFCAB6, USP33, CTD-2554C21.2, ABCC9, ZNF891, ZNF765, CAPS2, C15orf40, GRAMD4P3, RP11-484L7.2, CES3,
SFXN2, CA5A, DNTTIP2, SPP2, BBS5, MYO15A, THUMPD1, ABCA9, TTC7B, MROH7, RP11-749H20.3, SHISA9, RAD51D, ZBTB8B, EIF4E, GTF2IP13, NME7, ASPA, ANKRD20A8P, RP11-192H23.4, CHST12, SKINT1L, ZNF667, CT476828.21, CT476828.5,
ADH4, TRPM3, FGGY, ORC6, ZNF665, ZNF426, ATXN3, ZNF773, CACNB4, NEGR1, MAPKAPK5, DUX4L19, GTPBP10, TSLIG3C, SLC14A2, LRRC57, CT476828.20, STRC, TPTE2P2, SLC38A9, RPL3L, PDE12, ZNF431, TTC34, SACK1F,
POTEI, KIAA2012, ZNF785, RGSL1, HINFP, TBCK, MORC4, CATSPERG, DUX4L26, C2orf92, ZNF529, AKR1B15, ZNF571, TIGD1, ZDHHC15, AC008565.1, XKR4, TOGARAM2, SCD5, RILPL1, ZNF556, FOXD4L5, CCDC148, SFT2D2, CCDC144BP,
ADCY2, CHRNA7, RP11-646I6.3, ZNF780A, AGO3, CMSS1, LRTM3, RPS6KL1, KIF6, TMEM192, MMS22L, SULT1C5P, NOS1, COL28A1, DELEC1, GALR1, TEX35, ZNF850, KATNAL2, A1BG, RP11-432M8.5, SLC2A5, ACSM2B, TCF23, HHLA1
